Organism: Homo sapiens
Source: DGIdb

Targets (7):
- RARA (retinoic acid receptor alpha): agonist; ChEMBL
- RARB (retinoic acid receptor beta): agonist; ChEMBL
- RXRB (retinoid X receptor beta): agonist; ChEMBL
- RARG (retinoic acid receptor gamma): agonist; ChEMBL
- GMNN (geminin DNA replication inhibitor): DTC
- RXRG (retinoid X receptor gamma): agonist; ChEMBL
- RXRA (retinoid X receptor alpha): agonist; ChEMBL

Compound: ETRETINATE
